peptidyl-lysine 5-dioxygenase activity
Caenorhabditis elegans, Gene Ontology annotations

Catalysis of the reaction: L-lysyl-[protein] + 2-oxoglutarate + O2 = (5S)-5-hydroxy-L-lysyl-[protein] + succinate + CO2.

Identifier: GO:0070815
Synonyms: peptide-lysine 5-dioxygenase activity; protein lysine hydroxylase activity
Parent terms: is a 2-oxoglutarate-dependent dioxygenase activity; is a catalytic activity, acting on a protein
Aspect: molecular function
Evidence codes: ISS sequence or structural similarity

Genes annotated directly (1):
- psr-1 (Bifunctional arginine demethylase and lysyl-hydroxylase psr-1;JmjC domain-containing protein): enables, ISS
